Organism: Homo sapiens
Source: Enrichr library BioPlex 2017
Set type: proteins that physically interact with the named protein or belong to its complex
Resource: http://bioplex.hms.harvard.edu/

Genes (25):
- BAG3 (BAG cochaperone 3)
- CC2D1A (coiled-coil and C2 domain containing 1A)
- CCDC85B (coiled-coil domain containing 85B)
- CCDC85C (coiled-coil domain containing 85C)
- CDC23 (cell division cycle 23)
- FCF1 (FCF1 rRNA-processing protein)
- GDF5 (growth differentiation factor 5)
- GEMIN4 (gem nuclear organelle associated protein 4)
- GMCL1 (germ cell-less 1, spermatogenesis associated)
- GPBP1 (GC-rich promoter binding protein 1)
- HNRNPUL2 (heterogeneous nuclear ribonucleoprotein U like 2)
- HSPB1 (heat shock protein family B (small) member 1)
- LENG8 (leukocyte receptor cluster member 8)
- MAP1B (microtubule associated protein 1B)
- MAS1 (MAS1 proto-oncogene, G protein-coupled receptor)
- NUDT16L1 (nudix hydrolase 16 like 1)
- NYNRIN (NYN domain and retroviral integrase containing)
- OAZ3 (ornithine decarboxylase antizyme 3)
- PI4KA (phosphatidylinositol 4-kinase alpha)
- PRELID1 (PRELI domain containing 1)
- RBM24 (RNA binding motif protein 24)
- SEH1L (SEH1 like nucleoporin)
- SMCR8 (SMCR8-C9orf72 complex subunit)
- TFG (trafficking from ER to golgi regulator)
- TRAPPC2 (trafficking protein particle complex subunit 2)

Gene set: CRYAB
